# regulation of phosphatidylcholine catabolic process

Organism: Macaca mulatta
Source: Gene Ontology annotations
Aspect: biological process
Evidence codes: IEA electronic annotation

Any process that modulates the rate, frequency or extent of phosphatidylcholine catabolism. Phosphatidylcholine catabolic processes are the chemical reactions and pathways resulting in the breakdown of phosphatidylcholines, any of a class of glycerophospholipids in which the phosphatidyl group is esterified to the hydroxyl group of choline.

Genes annotated directly (2):
- LDLR (low density lipoprotein receptor): involved in, IEA
- SCARB1 (scavenger receptor class B member 1): involved in, IEA

Further genes annotated to more specific terms (1):
APOC1

Identifier: GO:0010899
Parent terms: is a regulation of phospholipid catabolic process; is a regulation of phosphatidylcholine metabolic process
Regulates: regulates phosphatidylcholine catabolic process
Child terms with annotated genes: negative regulation of phosphatidylcholine catabolic process (1)
